# increased granulocyte number

Organism: Mus musculus (genes given as human orthologs)
Source: Harmonizome dataset MPO Gene-Phenotype Associations
Set type: phenotype
Association: gene-phenotype associations from phenotyping studies of knockout mice
Measurement: association by various assays depending on phenotype

greater than expected number of leukocytes that have abundant granules in the cytoplasm, including basophils, neutrophils, and eosinophils (Mammalian Phenotype Ontology, MP_0000322)

Genes (200):
RIC1, TMC6, UNC13D, HCK, HPRT1, DCC, IL13RA1, PIK3C2A, MMP9, SHARPIN, G6PC3, CYP1A1, AGR2, SPINK5, IL13, SGPL1, KDM5A, SPRED1, POMT1, ABCG1, GCNT4, TBXT, MRC1, MEFV, MIR223,
MXD1, PTGDR2, CXCR2, B4GALT1, IL2RG, FUT4, SLC35C1, SPNS2, FOXP3, IFNG, NEDD4L, ARHGEF4, JAM3, NQO1, WDR37, IKZF1, DUSP1, SMAP1, INPP5D, SH2B3, SOCS3, ICAM1, JAK3, DSG3, IL6ST,
PLCD1, BCL2L11, CXCL6, GCNT1, NCKAP1L, RABGEF1, FAS, IL4, TNFAIP3, CISH, SFTPD, TNIP1, SIRT7, BCL6, FOXN1, CD300A, RUNX2, PREX1, SYK, PLAC8, SIPA1, CMKLR1, PILRA, CAMP, ELMOD1,
ADGRE5, TRAF2, SERPINE1, ITGB2, ZFP36, SELP, IL4R, ZFPM1, SELPLG, MYSM1, OED, ITGAL, FBN1, SPTA1, KMT2A, GSN, GSE1, PRKDC, CTNNB1, PTPN6, FLT3, NRAS, BCR, NFKBIA, NQO2,
DIAPH1, PIK3CG, TOMM5, RAF1, SMAD3, KMT2E, SIGLEC8, CSF1, ID1, PITX3, MYL12A, JAK2, WAS, PTPN11, GATA1, IL33R, WDR1, C4A, VCF1, ESR2, SELE, CLCA1, ABCB1, LYN, RAG2,
PIK3CD, NOD2, KITLG, KIT, LAT, IL5, BMAL1, SPI1, TCIRG1, USP21, IL10, AMPD3, FLT3LG, ATP7B, CREBBP, RAC2, PTCH2, LDHA, GFUS, IRF8, REL, MAP3K14, SETMAR, TLX1, RELA,
LCN2, ST6GAL1, ANK1, TIMP2, LIF, RBP1, TET2, FCGR2A, CTSE, VTCN1, ZBTB46, CCR3, RIGI, LEPR, SOS1, CSF1R, ALOX15, NLRP3, GNAI2, TIMP1, IL36RN, BACH2, NPM1, TNFRSF11A, TNF,
GPRC5C, LGALS3, ZDHHC13, TRIB1, TWSG1, THBS1, GIMAP1-GIMAP5, CDH5, LAIR1, DIDO1, USP25, NFKB2, CCL13, IRAK3, CCR4, IER3, FASLG, RAG1, CCR2, ITGAM, FZD9, IL2RB, RELB, FES, PRSS50

Link: http://www.informatics.jax.org/searches/Phat.cgi?id=MP:0000322
